Gene set: MP:0009862 abnormal aorta elastic tissue morphology
Species: Mus musculus
Database: Enrichr library MGI Mammalian Phenotype 2017
Set type: genes associated with a phenotype

Genes (10):
- Acadm (acyl-Coenzyme A dehydrogenase, medium chain)
- Fbn1 (fibrillin 1)
- Poldip2 (polymerase (DNA-directed), delta interacting protein 2)
- Col1a1 (collagen, type I, alpha 1)
- Col3a1 (collagen, type III, alpha 1)
- GULOP
- Acta2 (actin alpha 2, smooth muscle, aorta)
- Emilin1 (elastin microfibril interfacer 1)
- Efemp2 (epidermal growth factor-containing fibulin-like extracellular matrix protein 2)
- Eln (elastin)
